Disease: enhanced S-cone syndrome 2
Species: Rattus norvegicus
Database: Alliance of Genome Resources disease annotations
Description: A retinal disease that is characterized by an increased number of cones in the retina, primarily those expressing S-cone opsins that has material basis in compound heterozygous and homozygous mutation in the NRL gene on chromosome 14q11.
Identifier: DOID:0061232
Synonyms: ESCS2
Parent terms: is a enhanced S-cone syndrome
Evidence codes: IEA electronic annotation

Associated genes (1):
- Nrl (neural retina leucine zipper): implicated via orthology, IEA based on NRL (Hsa)
